Disease: Chondrodysplasia punctata, X-linked dominant type
Species: Homo sapiens
Database: DisGeNET, all sources
UMLS: C0282102
Class: Disease or Syndrome

Score 0.3 or more (1):
EBP

Score 0.1 to 0.3 (1):
NSDHL

Score below 0.1, mostly text-mined (7):
STS, BGN, DHCR24, FDFT1, FGFR3, GNPAT, PORCN
